Organism: Homo sapiens
Source: Enrichr library Orphanet Augmented 2021
Set type: genes associated with a disease
Resource: http://www.orphadata.org/

Genes (102):
FBLN2, ITGBL1, ABI3BP, SLC12A4, MFAP5, DPT, GAS6, HSPB7, ADGRL4, LTBP2, PDGFRB, LAMA2, COL12A1, PRRX1, ADAMTSL1, C1R, LRP1, COL8A1, ADAMTS2, TGFBI, PODN, ADAMTSL4, FN1, POSTN, ITGA11,
CPED1, MYL9, MSRB3, HTRA3, MRC2, COL8A2, CCN4, IGFBP7, MRGPRF, BGN, MXRA8, COL5A2, MMP19, NNMT, CAVIN1, SSC5D, DAB2, COL1A2, COL14A1, ADAM33, LUM, HSPG2, CCDC80, DDR2, PAPPA,
TAGLN, CYBRD1, COL6A2, COL1A1, EFEMP2, TNS1, EHD2, CLMP, FBN1, COL5A1, TNXB, LOXL2, HSPB6, TGFB1I1, ACTA2, SVEP1, RCN3, MEDAG, TPM2, MMP14, COL4A2, BMP1, NID2, ADAMTS5, CD248,
COL15A1, COL4A1, ISLR, COL6A3, TEK, C1S, SPARC, SRPX2, ADGRA2, MFAP4, FAP, LMOD1, ANGPTL2, MXRA5, TWIST2, PLAC9, COL3A1, ENG, PCOLCE, NID1, MMP2, DCN, THBS2, PDGFRA, FNDC3B,
LOX, LAMA4

Gene set: Isolated ectopia lentis ORPHA:1885
